stem cell factor receptor activity (GO:0005020)
Mus musculus, miEAA, GO Annotations indirect mature

microRNAs (4):
mmu-miR-222-3p, mmu-miR-149-5p, mmu-miR-193b-3p, mmu-miR-221-3p
